Set: PMC3319358 F2
Species: Homo sapiens
Database: Enrichr library PFOCR Pathways 2023
Study: PMC3319358
Set type: genes read from a pathway figure of a published paper
Resource: https://pfocr.wikipathways.org/

Genes (10):
- VAMP7 (vesicle associated membrane protein 7)
- ACAT2 (acetyl-CoA acetyltransferase 2)
- CD36 (CD36 molecule (CD36 blood group))
- MGAT2 (alpha-1,6-mannosyl-glycoprotein 2-beta-N-acetylglucosaminyltransferase)
- ACAT3
- SAR1B (secretion associated Ras related GTPase 1B)
- BLM (BLM RecQ like helicase)
- DGAT2 (diacylglycerol O-acyltransferase 2)
- DGAT1 (diacylglycerol O-acyltransferase 1)
- TG (thyroglobulin)
